Post-meiotic spermatid cell, Testis
Homo sapiens, CellMarker 2.0

Papers: The Dynamic Transcriptional Cell Atlas of Testis Development during Human Puberty. Cell stem cell 2020 (PMID 31928944)
Tissue: Testis
Condition: normal

Marker genes (1):
- PRM3 (protamine 3): experiment (PMID 31928944)
